# positive regulation of glycolytic process

Organism: Homo sapiens
Source: Harmonizome dataset GO Biological Process Annotations 2023
Set type: biological process
Association: gene-biological process associations from curated gene annotations
Measurement: association by literature curation

Any process that activates or increases the frequency, rate or extent of glycolysis. (Gene Ontology, GO_0045821)

Genes (19):
- PSEN1 (presenilin 1)
- MLXIPL (MLX interacting protein like)
- HIF1A (hypoxia inducible factor 1 subunit alpha)
- APP (amyloid beta precursor protein)
- RPTOR (regulatory associated protein of MTOR complex 1)
- IFNG (interferon gamma)
- IGF1 (insulin like growth factor 1)
- PRKAA2 (protein kinase AMP-activated catalytic subunit alpha 2)
- PRKAA1 (protein kinase AMP-activated catalytic subunit alpha 1)
- ZBTB20 (zinc finger and BTB domain containing 20)
- MTOR (mechanistic target of rapamycin kinase)
- PRXL2C (peroxiredoxin like 2C)
- P2RX7 (purinergic receptor P2X 7)
- INS (insulin)
- MLST8 (MTOR associated protein MLST8)
- SLC4A4 (solute carrier family 4 member 4)
- GAPDHS (glyceraldehyde-3-phosphate dehydrogenase, spermatogenic)
- INSR (insulin receptor)
- ARNT (aryl hydrocarbon receptor nuclear translocator)

Link: http://amigo.geneontology.org/amigo/term/GO_0045821
